GO term: heme transport
Species: Drosophila melanogaster
Database: Gene Ontology annotations
Description: The directed movement of heme, any compound of iron complexed in a porphyrin (tetrapyrrole) ring, into, out of or within a cell, or between cells, by means of some agent such as a transporter or pore.
Identifier: GO:0015886
Synonyms: haem transport
Parent terms: is a nitrogen compound transport; is a iron coordination entity transport
Child terms with annotated genes: heme transmembrane transport (3); heme export (3)
Aspect: biological process
Evidence codes: IBA biological aspect of ancestor; IEA electronic annotation

Genes annotated directly (2):
- HisT (Histamine transporter): involved in, IEA
- Hmt-1 (Heavy metal tolerance factor 1): involved in, IBA

Further genes annotated to more specific terms (2):
- CG7627 (uncharacterized protein)
- Mrp5 (Multidrug resistance protein 5)
